Kleefstra syndrome 1
Rattus norvegicus, Rat Genome Database disease ontology annotations

A Kleefstra syndrome that is characterized by severe mental retardation, hypotonia, microcephaly, epileptic seizures, flat face with hypertelorism, synophrys, anteverted nares, everted lower lip, carp mouth with macroglossia, and heart defects and that has material basis in a microdeletion in the chromosome region 9q34.3 or by a point mutation in the EHMT1 gene located in that region.

Identifier: DOID:0060352
Synonyms: 9q34.3 deletion syndrome; 9q34.3 microdeletion syndrome; 9q34 deletion syndrome; 9q subtelomeric deletion syndrome; 9q- syndrome; chromosome 9q34.3 deletion syndrome
Parent terms: is a autosomal dominant disease; is a chromosomal deletion syndrome; is a Kleefstra syndrome
Evidence codes: ISO sequence orthology; ISS sequence or structural similarity

Genes annotated directly (4):
- Zmym2 (zinc finger MYM-type containing 2): ISO from ClinVar PMID:25741868
- Ehmt1 (euchromatic histone lysine methyltransferase 1): ISO from CTD; ISO from OMIM; ISO from ClinVar PMID:15805155; 1 more
- Paep (progestagen associated endometrial protein): ISO from ClinVar PMID:25741868
- Abcc9 (ATP binding cassette subfamily C member 9): ISO from ClinVar PMID:21344641

Genes annotated directly: ISO from ClinVar (9):
Nrdc, Sftpa1, Myof, Tasp1, Tbc1d4, Lama5, Hadhb, Kif16b, Dsp
